Regulator: POLR2D (RNA polymerase II subunit D)
Organism: Homo sapiens
Source: RegNetwork

Targets (12):
ATF7IP, ESR1, NR5A2, POLR2A, POLR2B, POLR2C, POLR2D, POLR2E, POLR2G, POLR2H, POLR2K, POLR2L
